Organism: Drosophila melanogaster
Source: Gene Ontology annotations
Aspect: biological process
Evidence codes: IDA direct assay; IMP mutant phenotype; TAS traceable author statement

Genes annotated directly (13):
- Acp26Aa (Accessory gland protein 26Aa): involved in, TAS PMID:11869341
- Acp29AB (Accessory gland protein 29AB): involved in, TAS PMID:11869341; IMP PMID:18757944
- Acp36DE (Accessory gland protein 36DE): involved in, TAS PMID:11869341; IDA PMID:19805225
- Acp53Ea (Accessory gland protein 53Ea): involved in, TAS PMID:11869341
- Acp62F (Accessory gland protein 62F): involved in, IMP PMID:18245332
- CG17575 (uncharacterized protein): involved in, IDA PMID:19805225
- CG9997 (uncharacterized protein): involved in, IDA PMID:19805225
- Dnah3 (dynein, axonemal, heavy chain 3): involved in, IMP PMID:26608786
- Dnai2 (dynein, axonemal, intermediate chain 2): involved in, IMP PMID:26608786
- lectin-46Ca (lectin-46Ca): involved in, IDA PMID:19805225
- lectin-46Cb (lectin-46Cb): involved in, IDA PMID:19805225
- Nep2 (Neprilysin 2): involved in, IMP PMID:24395329
- Pkd2 (Polycystic kidney disease 2): involved in, IMP PMID:14680633; IMP PMID:14680634

Shown not to apply (1):
- Est-6 (Esterase 6)

Further genes annotated to more specific terms (10):
Abd-B antr aqrs Est-6 Gld intr Kpc1 Kpc2 lobo Sems

GO term: sperm competition
Any process that contributes to the success of sperm fertilization in multiply-mated females.
Identifier: GO:0046692
Parent terms: is a multi-organism reproductive process; is a multi-multicellular organism process; is a multicellular organismal reproductive process; part of insemination
Child terms with annotated genes: sperm storage (13)
